HuGE Navigator Gene-Phenotype Associations
Organism: Homo sapiens
Source: Harmonizome
Gene-phenotype associations extracted from published GWAS by automated text-mining

LEP, LEPR (Fetal Weight)
MBL2, NFKBIA, NFKBIB, NFKBIE (Empyema, Pleural; A soft tissue infectious disease that involves accumulation of pus in the pleural cavity as a result of infection within the lung (pneumonia) or a lung abscess spreading into the space. The symptoms include cough, fever, chest pain, sweating and shortness of breath. (Human Disease Ontology, DOID_3798))
HTR1A (Post-Concussion Syndrome)
IL1A, IL1B, IL1RN, VDR (Root Resorption)
COL9A2, THBS2 (Spinal Stenosis; A bone deterioration disease that has_material_basis_in bony spurs, disc degeneration, or thickened ligaments which results_in narrowing located_in spinal cord. (Human Disease Ontology, DOID_6725))
ACVRL1, ATM, ENG, HLA-B, HLA-C, HLA-DRB5 (Skin Diseases, Vascular)
ABCA1, LCAT, PLTP (Tangier Disease; OMIM mapping confirmed by DO. [LS]. (Human Disease Ontology, DOID_1388))
MC1R, SLC19A1 (Genetic Determinism)
TGFB1 (Implant Capsular Contracture)
CACNA1S, CASQ1, JSRP1, RYR1 (Malignant Hyperthermia; A genetic disease that is characterized by a drastic and uncontrolled increase in skeletal muscle oxidative metabolism, which overwhelms the body's capacity to supply oxygen, remove carbon dioxide, and regulate body temperature. (Human Disease Ontology, DOID_8545))
FOXE1 (Choristoma)
HBA1, HBB (Anemia, Hypochromic)
CD14 (Periapical Diseases)
ABCB1, AIP, CCND1, DRD2 (Prolactinoma; OMIM mapping confirmed by DO. [SN]. (Human Disease Ontology, DOID_5394))
PTCH1 (Dermoid Cyst)
NOG (Tracheoesophageal Fistula; An abnormal connection (fistula) between the esophagus and the trachea. (Human Phenotype Ontology, HP_0002575))
ADH1B, ALDH2, APOE (Unconsciousness)
PHOX2B (Sleep Apnea, Central)
ABCB1, CYP2C19, CYP2C9, CYP3A4, CYP3A5, IL1A (Gingival Hyperplasia)
GNAS, KRAS (Pancreatic Cyst; A cyst of the pancreas that possess a lining of mucous epithelium. (Human Phenotype Ontology, HP_0001737))
PAX6 (Photophobia; Excessive sensitivity to light with the sensation of discomfort or pain in the eyes due to exposure to bright light. (Human Phenotype Ontology, HP_0000613))
IL1RN, IL4, MBL2, NLRP3 (Candidiasis, Vulvovaginal)
SFTPB, SFTPC (Pulmonary Alveolar Proteinosis; A lung disease that is characterized by abnormal accumulation of surfactant occurs within the alveoli, interfering with gas exchange. (Human Disease Ontology, DOID_12120))
NOD2, TIRAP, TLR1, TLR4, TLR5, TLR6 (Melioidosis; A primary bacterial infectious disease that results_in infection, has_material_basis_in Burkholderia pseudomallei, which is transmitted_by contact with the contaminated water or soil. The infection has_symptom fever, has_symptom respiratory distress, has_symptom chest pain, and has_symptom stomach pain. (Human Disease Ontology, DOID_5052))
CD209, CLEC4M, CXCL12, MSMB, SLC6A4 (Sexually Transmitted Diseases)
TNF (Nephrosis)
APOE, CTSD, IL6, NOTCH3, TNF (Dementia, Multi-Infarct)
SLC2A1 (Carbohydrate Metabolism, Inborn Errors)
ACE, AGT, AGTR1, CHGA, NPPB (Hypertension, Malignant)
PRKAR1A (Adrenal Cortex Diseases)
